RNA splicing
Drosophila melanogaster, Gene Ontology annotations

The process of removing sections of the primary RNA transcript to remove sequences not present in the mature form of the RNA and joining the remaining sections to form the mature form of the RNA.

Identifier: GO:0008380
Parent terms: is a RNA processing
Child terms with annotated genes: RNA splicing, via transesterification reactions (257); RNA splicing, via endonucleolytic cleavage and ligation (10)
Aspect: biological process
Evidence codes: IBA biological aspect of ancestor; IEA electronic annotation; IMP mutant phenotype; IPI physical interaction; TAS traceable author statement

Genes annotated directly (14):
- Acn (Acinus): involved in, IMP PMID:25081352; IBA
- B52 (B52): involved in, IMP PMID:27725692
- btz (barentsz): involved in, IMP PMID:25081352
- CG7483 (uncharacterized protein): involved in, IMP PMID:20946983
- fand (fandango): involved in, IMP PMID:24755291
- mago (mago nashi): involved in, IMP PMID:20946982; IMP PMID:20946983; IMP PMID:25081352; IEA; 1 more
- Rbp1 (RNA-binding protein 1): involved in, IMP PMID:15961996
- Rbp1-like (Rbp1-like): involved in, IMP PMID:15961996
- RnpS1 (RNA-binding protein S1): involved in, IMP PMID:25081352
- snf (sans fille): involved in, TAS PMID:10648226; TAS PMID:11156988
- tsu (tsunagi): involved in, IMP PMID:25081352; IBA
- U2af38 (U2 small nuclear riboprotein auxiliary factor 38): involved in, IMP PMID:21406555
- U2af50 (U2 small nuclear riboprotein auxiliary factor 50): involved in, IMP PMID:21406555
- x16 (x16 splicing factor): involved in, IPI with CG7564, Rbp1, Doa PMID:17828581

Genes annotated directly: involved in, IEA (5):
SmD2, ytr, Prp31, Slu7, Prp18

Genes annotated directly: involved in, IBA (4):
- CG10053 (uncharacterized protein)
- CG4291 (uncharacterized protein)
- Smu1 (Smu1 spliceosomal factor)
- CG2685 (uncharacterized protein)

Further genes annotated to more specific terms (245):
abs, Aptx, Archease, Ars2, barc, BCAS2, beag, Brr2, bru1, bru2, bru3, Bug22, Bx42, c12.1, cactin, Caper, caz, cbc, Cbp20, Cbp80, Cdc27, Cdc2rk, Cdc5, CG10077, CG10324,
CG10333, CG10418, CG10466, CG10907, CG10948, CG11586, CG11808, CG11964, CG12204, CG12320, CG12343, CG13625, CG14443, CG14641, CG15084, CG15747, CG1622, CG1677, CG16865, CG17168, CG17187, CG17266, CG17764, CG17768, CG1896,
CG1965, CG2021, CG2931, CG30122, CG31249, CG31368, CG31922, CG3198, CG3225, CG3294, CG34313, CG34334, CG3436, CG4119, CG42724, CG44249, CG4849, CG4887, CG4896, CG4935, CG5641, CG5808, CG5877, CG5986, CG6015,
CG6066, CG6179, CG6209, CG6610, CG6674, CG6686, CG6695, CG7102, CG7544, CG7564, CG7741, CG7747, CG7907, CG7974, CG8435, CG8565, CG8833, CG9213, CG9344, CG9667, crn, Cwc25, cyp33, Cypl, Dhx15,
Dim1, ecd, Es2, exu, fl(2)d, Gem2, Gem3, Gem4b, Gem4c, Glos, Hel25E, hfp, hoip, holn1, Hsc70-4, icln, Imp, kin17, l(1)10Bb, l(2)37Cb, lark, ldbr, lost, LS2, LSm3,
LSm7, mahe, mdlc, Mfap1, Moca-cyp, Mtr4, ncm, Neos, nito, noi, nonA, obe, pAbp, Pabp2, pea, Pep, Phf5a, Pnn, PQBP1, Prp16, Prp19, Prp3, Prp38, Prp39, Prp40,
Prp4k, Prp5, Prp6, Prp8, ps, qkr58E-1, qkr58E-2, Ref1, REG, rig, Rm62, RNaseZ, Rnp4F, Rox8, RtcB, Secp43, SF1, SF2, Sf3a1, Sf3a2, Sf3b1, Sf3b2, Sf3b3, Sf3b5, Sf3b6,
sip1, SmB, SmD1, SmD3, SmE, SmF, Smn, snRNA:U11, snRNA:U12, snRNA:U1:21D, snRNA:U1:82Eb, snRNA:U1:95Ca, snRNA:U1:95Cb, snRNA:U1:95Cc, snRNA:U2:14B, snRNA:U2:34ABa, snRNA:U2:34ABb, snRNA:U2:34ABc, snRNA:U2:38ABa, snRNA:U2:38ABb, snRNA:U4:25F, snRNA:U4:38AB, snRNA:U4:39B, snRNA:U4atac, snRNA:U5:14B,
snRNA:U5:23D, snRNA:U5:34A, snRNA:U5:35D, snRNA:U5:38ABa, snRNA:U5:38ABb, snRNA:U5:63BC, snRNA:U6:96Aa, snRNA:U6:96Ab, snRNA:U6:96Ac, snRNA:U6atac, snRNP-U1-70K, snRNP-U1-C, SNRPG, Spf30, Spf45, Spx, sqd, Srp54, SRPK, Srpk79D, Srrm1, Srrm234, su(w[a]), Sxl, Syp,
Tango4, tbrd-1, Tpt, tra, tra2, Tsen15, Tsen2, Tsen34, Tsen54, U2A, U4-U6-60K, ubl, Usp39, Veneno, vir, wmd, ymp, yps, Ythdc1, Zn72D
